Organism: Homo sapiens
Source: Human Phenotype Ontology gene annotations

Genes with this phenotype in their diseases (2):
- ACTN2 (actinin alpha 2): myopathy, congenital, with structured cores and z-line abnormalities (OMIM:618654)
- SNUPN (snurportin 1): muscular dystrophy, limb-girdle, autosomal recessive 29 (OMIM:620793, 3/3)

Further genes annotated to more specific terms (10):
CFL2 KY DES UNC45B TUBA4A TNNT1 FXR1 SQSTM1 HSPB8 LMOD2

Phenotype: Abnormal Z disk morphology
Any structural anomaly of the Z disk, which is the platelike region of a muscle sarcomere to which the plus ends of actin filaments are attached.
Identifier: HP:0020202
Parent terms: is a Abnormal sarcomere morphology
Child terms with annotated genes: Z-band streaming (10); Increased Z-disc width (2)
